Organism: Candida albicans SC5314
Source: Gene Ontology annotations
Aspect: cellular component
Evidence codes: IBA biological aspect of ancestor; IEA electronic annotation; ISA sequence alignment

Genes annotated directly (3):
- ROT2 (glucan 1,3-alpha-glucosidase ROT2): located in, ISA PMID:17933909
- CAALFM_CR10020CA (uncharacterized protein): is active in, IBA
- KAR2 (Hsp70 family ATPase): located in, IEA | is active in, IBA

GO term: endoplasmic reticulum lumen
The volume enclosed by the membranes of the endoplasmic reticulum.
Identifier: GO:0005788
Synonyms: cisternal lumen; endoplasmic reticulum cisterna; ER cisterna; ER lumen
Parent terms: is a intracellular organelle lumen; part of endoplasmic reticulum
Child terms with annotated genes: perinuclear endoplasmic reticulum lumen (1); cortical endoplasmic reticulum lumen (1)
